Organism: Homo sapiens
Source: miEAA, GO Annotations indirect mature

microRNAs (247):
hsa-let-7a-3p hsa-let-7a-5p hsa-let-7b-3p hsa-let-7b-5p hsa-let-7c-5p hsa-let-7d-5p hsa-let-7e-5p hsa-let-7f-1-3p hsa-let-7f-5p hsa-let-7g-5p hsa-let-7i-5p hsa-miR-1-3p hsa-miR-100-3p hsa-miR-101-3p hsa-miR-106a-3p hsa-miR-106a-5p hsa-miR-106b-3p hsa-miR-106b-5p hsa-miR-107 hsa-miR-1193 hsa-miR-124-3p hsa-miR-125a-5p hsa-miR-125b-5p hsa-miR-1279 hsa-miR-1294
hsa-miR-1298-5p hsa-miR-130a-3p hsa-miR-130b-3p hsa-miR-1322 hsa-miR-134-5p hsa-miR-135a-5p hsa-miR-138-1-3p hsa-miR-138-5p hsa-miR-142-5p hsa-miR-143-3p hsa-miR-145-5p hsa-miR-149-5p hsa-miR-151a-3p hsa-miR-153-5p hsa-miR-155-5p hsa-miR-15a-5p hsa-miR-15b-5p hsa-miR-16-5p hsa-miR-17-5p hsa-miR-181a-5p hsa-miR-183-3p hsa-miR-183-5p hsa-miR-186-5p hsa-miR-18a-5p hsa-miR-18b-5p
hsa-miR-1910-3p hsa-miR-1910-5p hsa-miR-192-5p hsa-miR-194-5p hsa-miR-195-5p hsa-miR-1976 hsa-miR-199a-5p hsa-miR-199b-5p hsa-miR-19a-3p hsa-miR-19a-5p hsa-miR-19b-1-5p hsa-miR-19b-2-5p hsa-miR-200a-3p hsa-miR-200b-3p hsa-miR-200c-3p hsa-miR-200c-5p hsa-miR-202-3p hsa-miR-203a-3p hsa-miR-204-5p hsa-miR-20a-5p hsa-miR-20b-5p hsa-miR-21-5p hsa-miR-210-3p hsa-miR-2114-5p hsa-miR-215-5p
hsa-miR-216a-5p hsa-miR-217-5p hsa-miR-218-5p hsa-miR-22-3p hsa-miR-221-5p hsa-miR-223-3p hsa-miR-2392 hsa-miR-24-3p hsa-miR-25-3p hsa-miR-2682-5p hsa-miR-26b-5p hsa-miR-27a-3p hsa-miR-27a-5p hsa-miR-299-5p hsa-miR-29a-3p hsa-miR-29b-3p hsa-miR-29c-3p hsa-miR-300 hsa-miR-301a-3p hsa-miR-301b-3p hsa-miR-3074-3p hsa-miR-30a-5p hsa-miR-3121-3p hsa-miR-3128 hsa-miR-3160-3p
hsa-miR-329-5p hsa-miR-335-5p hsa-miR-338-3p hsa-miR-33a-5p hsa-miR-33b-5p hsa-miR-34a-5p hsa-miR-34b-5p hsa-miR-3529-3p hsa-miR-3529-5p hsa-miR-3609 hsa-miR-3622b-5p hsa-miR-3662 hsa-miR-3666 hsa-miR-3668 hsa-miR-3680-3p hsa-miR-375-3p hsa-miR-378a-5p hsa-miR-379-5p hsa-miR-381-3p hsa-miR-3910 hsa-miR-3927-3p hsa-miR-409-3p hsa-miR-424-5p hsa-miR-4282 hsa-miR-429
hsa-miR-4292 hsa-miR-4295 hsa-miR-4308 hsa-miR-4328 hsa-miR-433-3p hsa-miR-4418 hsa-miR-4452 hsa-miR-4458 hsa-miR-4463 hsa-miR-4464 hsa-miR-4470 hsa-miR-4487 hsa-miR-4493 hsa-miR-4499 hsa-miR-449a hsa-miR-449b-5p hsa-miR-449c-5p hsa-miR-4500 hsa-miR-450b-5p hsa-miR-4511 hsa-miR-4521 hsa-miR-4537 hsa-miR-454-3p hsa-miR-455-3p hsa-miR-4659a-3p
hsa-miR-4659b-3p hsa-miR-4662a-5p hsa-miR-4666a-3p hsa-miR-4697-3p hsa-miR-4710 hsa-miR-4720-5p hsa-miR-4727-5p hsa-miR-4731-3p hsa-miR-4735-3p hsa-miR-4748 hsa-miR-4769-3p hsa-miR-4778-3p hsa-miR-4789-5p hsa-miR-4796-3p hsa-miR-4799-3p hsa-miR-4799-5p hsa-miR-4801 hsa-miR-494-3p hsa-miR-497-3p hsa-miR-5001-3p hsa-miR-503-3p hsa-miR-507 hsa-miR-5089-3p hsa-miR-509-3-5p hsa-miR-509-5p
hsa-miR-5094 hsa-miR-511-3p hsa-miR-519c-3p hsa-miR-519d-3p hsa-miR-520d-5p hsa-miR-520h hsa-miR-524-5p hsa-miR-526b-3p hsa-miR-548ah-5p hsa-miR-548as-3p hsa-miR-548at-5p hsa-miR-548az-5p hsa-miR-548m hsa-miR-548n hsa-miR-548t-5p hsa-miR-557 hsa-miR-558 hsa-miR-5588-5p hsa-miR-568 hsa-miR-5681b hsa-miR-5692a hsa-miR-5694 hsa-miR-576-3p hsa-miR-582-5p hsa-miR-589-3p
hsa-miR-603 hsa-miR-605-3p hsa-miR-6074 hsa-miR-6126 hsa-miR-615-3p hsa-miR-625-3p hsa-miR-640 hsa-miR-648 hsa-miR-6511a-5p hsa-miR-664a-3p hsa-miR-670-3p hsa-miR-671-5p hsa-miR-6738-3p hsa-miR-6740-5p hsa-miR-675-5p hsa-miR-6755-5p hsa-miR-6790-3p hsa-miR-6791-5p hsa-miR-6800-5p hsa-miR-6806-5p hsa-miR-6807-3p hsa-miR-6808-5p hsa-miR-6815-3p hsa-miR-6817-5p hsa-miR-6821-3p
hsa-miR-6831-5p hsa-miR-6843-3p hsa-miR-6848-3p hsa-miR-6878-3p hsa-miR-6893-5p hsa-miR-7154-5p hsa-miR-759 hsa-miR-769-5p hsa-miR-8055 hsa-miR-8060 hsa-miR-8073 hsa-miR-8485 hsa-miR-874-3p hsa-miR-889-3p hsa-miR-9-3p hsa-miR-92a-3p hsa-miR-93-5p hsa-miR-935 hsa-miR-940 hsa-miR-95-5p hsa-miR-98-3p hsa-miR-98-5p

microRNA set: positive regulation of signaling receptor activity (GO:2000273)
